# BIOCARTA_EIF4_PATHWAY

Organism: Mus musculus
Source: MSigDB 2026.2.Mm, BioCarta pathways

Regulation of eIF4e and p70 S6 Kinase. eIF-4F and p70 S6 kinase play critical roles in translational regulation. eIF-4F is a complex whose functions include the recognition of the mRNA 5' cap structure (eIF-4E), delivery of an RNA helicase to the 5' region (eIF-4A), bridging of the mRNA and the ribosome (eIF-4G), and circularization of the mRNA via interaction between eIF-4G and the poly(A) binding protein (PABP). Several stimuli, including growth factors and cytokines, regulate the eIF-4 complex and p70 S6 kinase by initiating a phosphorylation cascade involving the sequential activation of PI3-K, PDK1/2, Akt/PKB, and FRAP/mTOR kinase. FRAP/mTOR, together with an unidentified kinase, phosphorylates 4E-BP, leading to its dissociation from and activation of eIF-4E. MNK1/2, activated by ERK and p38 MAPK, phosphorylates and activates eIF-4E. Both processes contribute to the association of eIF-4E and eIF-4G to form the active eIF-4F complex, a necessary component of the 48S initiation complex. Phosphorylation of ribosomal protein S6 by p70 S6 kinase stimulates the translation of mRNAs with a 5' oligopyrimidine tract which typically encode components of the protein synthesis.

Members (21):
- Ghr (growth hormone receptor)
- Pabpc1 (poly(A) binding protein, cytoplasmic 1)
- Eif4a2 (eukaryotic translation initiation factor 4A2)
- Pten (phosphatase and tensin homolog)
- Mknk1 (MAP kinase-interacting serine/threonine kinase 1)
- Pdk2 (pyruvate dehydrogenase kinase, isoenzyme 2)
- Mapk1 (mitogen-activated protein kinase 1)
- Eif4e (eukaryotic translation initiation factor 4E)
- Prkcb (protein kinase C, beta)
- Mapk3 (mitogen-activated protein kinase 3)
- Pik3r1 (phosphoinositide-3-kinase regulatory subunit 1)
- Mapk14 (mitogen-activated protein kinase 14)
- Eif4a1 (eukaryotic translation initiation factor 4A1)
- Rps6kb1 (ribosomal protein S6 kinase B1)
- Pdpk1 (3-phosphoinositide dependent protein kinase 1)
- Eif4ebp1 (eukaryotic translation initiation factor 4E binding protein 1)
- Prkca (protein kinase C, alpha)
- Irs1 (insulin receptor substrate 1)
- Mtor (mechanistic target of rapamycin kinase)
- Akt1 (Akt serine/threonine kinase 1)
- Pik3ca (phosphatidylinositol-4,5-bisphosphate 3-kinase catalytic subunit alpha)
